# HCK (HCK proto-oncogene, Src family tyrosine kinase)

Organism: Homo sapiens
Source: KEA3, prePPI library
Content: binding partners predicted by PrePPI

Interacting proteins (1296):
CD93, NOD2, TUB, KIT, ARAP3, CAP1, SKAP1, MMP23B, TNNI3K, PELI1, RXRA, MESP2, RARA, THBD, HLA-C, JMJD6, EPHB2, CDK14, GRK2, IRS2, CXCL9, LCP2, CAMKK2, ARHGEF4, FGFR4,
ADM, PRKACG, ARRB2, DOK1, VAV2, P2RX7, SORBS1, DAPP1, ADCY7, GMIP, AMHR2, NEDD9, OTOR, GUCY2F, EPHB3, KHDRBS1, KLK1, MAP3K10, IL2RG, SMARCB1, DLL3, FGD2, PTK2, UBD, MYLIP,
PLEKHO2, NTRK2, PGLYRP3, IFNAR2, SNX1, ITGA4, BIN2, CRTAM, ADORA1, SH3YL1, RIGI, PRKAA2, SHD, CELA2A, SORBS3, PTAFR, DEFA4, C1R, CLEC4D, BAIAP2L1, SUPT6H, HDAC4, SUMO2, EGFR, WAS,
TRIM22, MFGE8, FGFR2, ACVR2A, SOCS5, SHANK3, RIN3, SH2D5, GAB3, RINL, MARCO, CD40, APPL1, HAVCR2, RASA3, CNTN2, OTOF, SUN2, HSP90AB1, CX3CR1, CCL8, ESR1, CBLL1, RAMP3, OVOL1,
KLKB1, ELMO2, ISG15, MAPK14, COMT, DDR2, DCLK1, STX2, SYT7, MICALL2, EHD4, STK32C, HERPUD1, RAB31, SRMS, HAND1, TNF, S100A8, FCHSD2, RNASE7, AZU1, PLAUR, MTUS2, STAT5B, TRIM15,
CSF1R, EPN1, LASP1, MNMIP1, SNCA, CDK4, COPB1, CD1D, COG7, PLA2G7, URI1, SRCAP, DOCK5, RNF216, FBXO6, SGK1, SAMSN1, ABCA1, MAK, CDK9, ACVRL1, FCGR2A, CD2, TCIRG1, GPR65,
HLA-A, TMUB2, NCF2, ARHGAP12, SIGLEC1, FES, TNFRSF1B, HSPA8, MAP2K3, CX3CL1, TLR8, CTNNB1, FN1, MEST, ADAM15, FGFR1, STAC, EIF2AK2, C2CD4B, SERPINA1, EPHA2, EPS8L2, PGLYRP2, TEAD4, NEDD4,
PTX3, B2M, PRG2, C1QB, PSMB8, RIMBP2, GZMM, PTK7, MS4A7, NEDD4L, BAIAP2L2, MIA2, ITCH, GRB10, CACNB4, EHD1, GRB14, RBCK1, RPS6KA3, TLR7, MPP1, KLK14, PAK2, FLOT2, LILRA5,
HCLS1, DAPK1, BIN1, SH2D1A, NPC2, NODAL, ARAF, PTGS2, ICAM5, ADAM22, VCP, STK17B, FNBP1, PRKAR1A, TP63, UBTD1, AMBP, GP6, CXCL12, STAP2, CD5L, DAXX, STK40, DAB2, PRSS1,
NPR2, CAMK2G, GUCY2C, RAB22A, TNFRSF1A, EPHA10, NCKAP1L, SP110, CCR5, LRRK1, PKN1, TLR2, ABL1, ERN1, CLEC5A, SOCS3, CTRC, PSTPIP1, ATG7, CCR7, ITGA5, UNC13D, STK4, UNC93B1, ZYX,
CSNK1D, SRC, TOM1, IFIH1, PRKG2, VSIG4, RIMBP3, STUB1, INSRR, HPN, CFLAR, HHEX, MESD, ANKK1, C2CD4A, MERTK, MSN, PDGFRB, LY86, SRPK1, SH3GL1, MUSK, ANXA2, RNASEL, TRMO,
LTBR, RNASE3, CDC42SE2, F11R, FCN2, CCL3, NLRP12, RUFY1, CD68, RIPK3, PTPRC, IRF3, FRS3, YWHAZ, MAPK8IP2, PLD1, CYSLTR1, MET, PTK6, CSF3R, IRF2BPL, TSPY2, HGFAC, CASS4, KLK3,
TESK2, PICALM, GUCY2D, PACSIN1, PRSS36, DIPK1A, SH3GL3, SMAD1, HLX, NLRP1, AR, PACSIN2, MAVS, NUCLEOLIN, SMAD3, SH3BP1, AP2A1, ASGR1, PIK3R3, PSMB5, CASP8, CSNK1E, GAREM1, PTPN6, SH3RF2,
MAPK11, IFNLR1, SHC2, CD83, AHSG, MAP4K1, TMPRSS11A, PRKACB, GCH1, ABI1, PRSS12, ATM, ACKR3, CASP3, IL12A, EVL, SH3GL2, LYN, MBL2, AP1B1, CEBPE, MAPKAPK3, PRSS2, PIK3AP1, GRAP,
MYL6, ARHGEF12, PDCD6IP, GTF2F1, NECAP2, WASL, BCL3, ARFGAP1, CEBPA, TLR4, C1QA, TNS1, STAT3, MAP3K21, LMTK3, PSMD4, MOS, CHRD, DLG1, FGFR3, CD37, TSG101, ROR1, ARHGEF26, SH3PXD2B,
GOLGA4, FCHSD1, CD36, CD209, NLK, IFNGR1, RASSF4, SAMHD1, BMX, RELA, ELMOD2, DLG2, HP, PIK3R1, NOTCH1, PIM3, ELMO3, ZFP36, MTCH1, VEGFA, GRAP2, ADORA2A, BCAR1, CNR2, PLEKHG2,
NTRK3, TLR1, ROR2, GNLY, RBL1, CHST15, AP2B1, PIK3CA, SORL1, OBSCN, SIGIRR, ANPEP, DOCK1, CD300C, DEFB103A, SH3TC1, TGFBR1, CCL20, PRAM1, TMPRSS11B, JUN, PVR, SH2D7, KLK4, MYO7B,
NFKB1, TEAD3, CTSS, CTRB2, BPI, LBP, DMBT1, KLK11, ITGAV, CYBB, CTSZ, NEBL, PRKACA, SP140, JAK2, NCF4, PML, GSK3B, PECAM1, DNM3, NLRP3, CFL1, HSP90AA1, ICAM1, NR1H2,
CDC37, MKNK2, IFI16, STK26, FCGRT, CD4, NPM1, TRIM25, AOAH, AKIRIN2, RPL10, CUL1, SP100, NUB1, VRK3, TCF21, CDKL1, CAMK1D, VARS1, GNAI3, LRP1, PLG, FOXC2, FCN1, ALOX5AP,
NCK2, NFKBIA, LILRB2, SRGN, NPLOC4, KLK12, ACP5, IFNAR1, YWHAB, TIPE2, CD81, PPP2CA, MAP3K5, FOXH1, CRKL, LAPTM5, ALB, RPS6KA1, F10, CTSG, IKBKG, HCK, AGK, HERPUD2, ARRB1,
EPS8L1, LGALS3BP, IL6ST, TIE1, PKDCC, KALRN, PAMR1, IRAK3, HTT, PLIN3, VTN, PIK3CG, PLK3, SNX20, ZAP70, RAPGEF1, EP300, KCNN4, GLIPR2, HMGA1, ASGR2, IRF8, PCNA, SNX17, KSR1,
CBL, PRKCA, CD63, SH2D3C, PAK3, EPS15L1, MAPK3, SECTM1, CREBBP, SUMO1, HERC5, SHANK2, APBB1IP, DNM1, CLTA, H2BC21, EPHA5, PRSS3P2, EPB41L5, SIRT1, SH2D4A, UBN1, NR4A3, VCPIP1, TFG,
RET, HDAC1, ADIPOQ, PKM, GAB2, ENO1, GRK4, SOCS6, RCOR1, CTBP1, ACOD1, GADD45B, LTK, FER, CCL4, CARD9, TNFAIP6, WDCP, DENND1A, FNBP1L, CCND3, WNT2, NOD1, GBF1, IL2RB,
SLA, FLT3, CCR1, TTBK1, TLR5, EPHA6, TGM2, ARHGDIB, NOS2, ZC3HAV1, ERBB2, KLF4, SH2D6, NPHP1, CLEC4F, EMD, CD163, SPI1, OSM, PWWP2B, PLD2, FYB1, GAB1, FKBP15, ULK2,
PLEKHO1, CLEC4A, SASH3, MYO1E, CELSR1, AP1S2, NECAP1, KLK7, SNX2, AIF1, WNT2B, TBX3, HES7, IFI35, PRTN3, ZC3H7B, PTEN, WNT3, TULP1, METRNL, INPPL1, VIM, ARHGEF38, KRAS, IKZF1,
SH3GLB2, IL1A, C1RL, ITGB1, CRK, ARHGEF7, SCARB1, ARHGEF5, OLIG1, MAP3K12, CFI, LETMD1, PIK3CD, WWP2, FKBP8, DBNL, IRF2BP2, UBR4, PIK3R2, DOCK4, STX4, NUAK2, MAP3K4, TEC, MLKL,
ERBB4, AXL, PLA2G2A, ASAP2, MESP1, ARHGEF11, PRSS3, SND1, GULP1, RABIF, DNM2, CD84, KIN, GNAI2, CCL2, LPCAT2, CUL4A, LYZ, CASP1, CD247, YWHAE, CCL11, COLEC12, PPIF, STAC2,
VTI1B, CFD, GRK3, CD8A, FTL, FERMT3, LY96, CALR, CXCR4, GRB2, LMTK1, SORBS2, MX1, TRADD, MAPK7, KLK5, TNFRSF14, LEF1, VAV3, GDF11, CDK2, SLC15A3, MYH2, MAP3K3, RPS6KA4,
CTSH, CD14, MAP3K14, RPS6KA2, PTPRE, CXCL16, PLSCR1, DLGAP4, IL16, TRERF1, CXCL1, RAB5C, PDLIM7, ACAP1, SOCS4, BAK1, NCF1, ITK, PTPRO, FPR1, KDM6B, MASP2, FOXC1, TAP2, TCF15,
PRF1, IGF1R, FCMR, STAP1, CD3E, CD300LF, MRC1, MATK, TOR1AIP1, ZFYVE9, RHOA, PSKH1, CORO1C, TP73, FCGR1BP, PIM1, MPEG1, HTR2B, HSF1, BRCA1, OLR1, APP, CXADR, BLK, PDGFRA,
SFRP2, GDNF, DOCK3, CSNK2A1, CTTN, JAK1, C5AR1, GOSR2, BMP7, NINJ1, SF3B2, NGEF, KCNIP2, RNF111, VASP, TRIP10, VSIR, IRAK4, SH3D19, NRAS, PDPK1, LILRB1, C1S, TRIB3, KLK10,
STX16, CDK6, PLSCR4, BMPR2, ANXA3, WNT3A, SLAMF1, IRAK1, LAMC2, SASH1, IL12RB2, SELP, DIAPH1, LMNA, LYST, SPACA5, M6PR, BAG1, ARHGAP17, FRK, SFTPD, CSNK1G2, MAP4K2, CBLC, MYH9,
RB1, DENND5A, TPSAB1, IL1RN, ARHGAP4, JUNB, SYK, MSR1, CFB, HIPK2, IL12B, DTX1, CCL23, IRF9, BECN1, LATS2, TYRO3, CCL22, FOXF1, PSMB10, IKZF3, EPHB6, ITSN2, VAMP7, IL10RB,
DOCK8, PLOD1, AMPH, REPS2, RPS6KB1, BCL6, ARHGAP30, NCOA3, MAP3K13, FGR, AKT1, MYD88, CTRB1, FOS, STK10, SMAD4, GOPC, MAP3K11, KRTAP10-9, ULK1, KDR, IKBKB, SH3KBP1, CD74, ITGAL,
ITGAM, STAT1, PAK1, RAD23A, BMP2K, EPHA7, LCK, DAPK3, EPHA1, SCARA5, TLR6, TNFAIP2, MOSPD3, TRAF6, CD300A, STYK1, PLEK, H2BC12, CACNB2, PDE5A, PRKCD, RNF44, C3AR1, CDK5, LIMK2,
CD200R1, BAG6, CSTA, DVL2, GMFG, SGTB, ITGB3, KLK6, RAMP2, MYO1F, THBS1, IL6R, STAT5A, NFAM1, ARHGAP26, RIPK2, CFP, GZMH, GHR, CLEC7A, MYC, RAD23B, BID, SLAMF8, ST14,
DYRK1A, GRK5, MAP2K1, HGF, BRAF, PSMA3, CXCR2, LSP1, EPS15, BCAP31, CORO1A, MST1R, CMA1, IL1B, INPP5D, BMP4, WASF2, ACTB, BMPR1A, SLA2, LRP10, PTK2B, CNKSR3, MDM2, CAMP,
ACVR2B, IRAG2, PRKCQ, PGLYRP4, PXK, HSPA5, ELMOD3, ARHGAP25, PSIP1, AURKA, CCL5, MEGF10, CD48, OSCAR, TBK1, TOP1, LY75, AHI1, CD180, YES1, NRBP1, MYLK, PRKAA1, BLNK, STX11,
SIRPB1, LYZL2, VCAM1, BCL10, CSF2RA, CHUK, NECTIN1, RCAN1, PLA2G4A, HSPA4, NCKIPSD, CDC42SE1, STK38, PRSS8, TEK, CXCL8, CLTC, TNFRSF11A, EPHB1, NECTIN2, CD86, KSR2, CBLB, GATA2, MPP7,
SKAP2, NCK1, STAB1, EYA2, CD19, VTA1, ADRB2, SPACA3, WIPF1, MCF2L, SOX18, ADGRE5, ZEB2, PRKCB, OSTF1, LRP3, RAF1, IL6, STAB2, MAP3K6, NOTCH2NLA, PACSIN3, NCF1B, C1QC, IRF7,
MAP4K4, NIBAN1, SHC1, MAPK8IP1, PSME2, HGS, SOS2, SNAI2, TNK2, TEX14, GZMA, SPRR2A, KCTD5, DOCK2, ALOX5, ACTN4, PGLYRP1, ABTB1, MYOF, LAT2, LDLRAP1, GPKOW, CALCRL, S100A12, CCR3,
TXK, STAT2, UBL4A, DGKD, STK38L, ERBB3, IL27RA, FPR2, MYO7A, EVI2A, SH3BP4, CACNB1, CATSPER1, MAPKAPK2, MIA3, SLC11A1, IFI44, NFKBID, LTC4S, KLK13, PHKG2, MILR1, MNDA, NTRK1, ELANE,
ASAP1, RIN1, MAP2K2, C3, SH3RF1, SCYL1, RAC1, AQP1, PRKG1, FTH1, MAP7D1, FHL2, MAP4K5, RIPK1, PTPN1, OASL, S100A9, EPHB4, ITGA2, YWHAQ, ARHGAP27, CCL19, SHE, SF3B3, TP53,
APOA5, CCR2, PRKCI, ELMO1, CLK3, GZMB, PIK3CB, UNC119, PRSS22, ABL2, SH3RF3, SYNCRIP, CLEC4E, CSF2RB, LRPAP1, FLT1, C2, TRIM28, NOSTRIN, FCGR2B, TLX2, NLRC4, NFKBIZ, IFNG, LAIR1,
DHX58, S100A7, TMPRSS11F, MED28, ROS1, FAM110A, NPR1, ABI3, GIMAP5, MAPK1, PTPN11, PRKCH, IL10, CD28, H2BC10, MARK2, FGD4, PSME1, ACIN1, STK32B, RABL6, SIRPB2, MINK1, TRIB1, MMP25,
APLP1, ACTA2, CD96, MAP3K9, EOMES, ILK, PLCG2, JAK3, TCF7L1, STX3, VAV1, NR1H3, SP1, NCF1C, DDR1, HNF1A, CD6, RYK, TBXT, PIK3R5, AMH, ITSN1, SBNO2, RNASE6, PCBP2,
SH2D2A, CYTH2, GRAPL, LMTK2, TAPBP, ALK, MAP3K8, CREB1, TGFB1, CELA1, CD80, CD8B, ITGB2, CAMK1, PPP2R3B, EPHA3, SH2B2, RIMBP3B, LIMD2, DOC2B, PRMT2, PLCG1, NF2, UBC, LILRB3,
EPHA8, SMG9, SHH, TYK2, COL5A1, CLEC4M, SLAMF7, MKNK1, HNRNPA1, TWSG1, INSR, BCR, PIM2, PTPRJ, PRKD2, ARHGEF6, TLR3, SF3B4, MAST3, ACVR1, SAMD9L, PPP1R18, SFN, ARHGAP42, CLK2,
TMPRSS11D, TAOK3, FCGR1A, KRT40, LALBA, RNF135, DOK2, IGF2R, LIMK1, PLAU, STKLD1, BAG4, CCL18, ARHGAP9, TLR9, HNRNPK, MAP3K20, TGFBR2, PSTPIP2, DAPK2, TYROBP, TIMP4, CXCL13, GCA, NEK6,
ZFYVE16, ECSIT, GSK3A, TBX6, FYN, CLEC10A, ANXA11, CRP, FLT4, EPHA4, ISG20, RASA1, PILRA, CTRL, IRAK2, CASK, NMI, POMK, TNK1, FLNA, EZR, STAC3, CYBA, BTK, RUSC2,
NAA38, SCARF1, SYNJ1, RIN2, FASLG, CEBPB, SELE, CD2AP, ELMOD1, PREB, TDRD7, LYZL1, SMAD2, LYZL4, TRPV4, CD9, ARHGAP31, IFNGR2, SOCS1, TXNRD1, MIDN, RAB5A, PPBP, CASKIN1, FUT8,
ABCA7, GRK6, ZBTB32, CSK, ARTN, CXCL2, SOS1, CLN3, EPS8L3, MAP3K7, LRRK2, GRN, SQSTM1, IGSF6, P2RY13, STX7, DDX3X, IL10RA, IL15, CXCL10, HIP1
